Organism: Homo sapiens
Source: Rat Genome Database disease ontology annotations
Evidence codes: EXP inferred from experiment; IAGP association of genotype and phenotype; ISS sequence or structural similarity

Genes annotated directly (3):
- CENPF (centromere protein F): IAGP from ClinVar PMID:25741868
- SLC3A1 (solute carrier family 3 member 1): EXP from CTD; IAGP from ClinVar; IAGP from OMIM; 28 more | susceptibility, IAGP PMID:8054986
- SLC7A9 (solute carrier family 7 member 9): EXP from CTD; IAGP from ClinVar; IAGP from OMIM; 16 more

Further genes annotated to more specific terms (3):
CAMKMT, PREPL, PPM1B

Disease: cystinuria
An amino acid metabolic disorder that involves the formation of cystine stones in the kidneys, ureter, and bladder.
Identifier: DOID:9266
Synonyms: CSNU; CSNU1; CSNU3; cystinurias; SLC3A1-RELATED CONDITION
Parent terms: is a urolithiasis; is a ureteral disease; is a bladder disease; is a Renal Aminoacidurias; is a amino acid metabolic disorder
Child terms with annotated genes: hypotonia-cystinuria syndrome (4)
